Organism: Saccharomyces cerevisiae S288C
Source: Saccharomyces Genome Database phenotype annotations (part 1 of 2)

Genes whose perturbation gives this phenotype (289):
- NFI1: overexpression, classical genetics, increased sumoylation of silencing proteins Sir3p, Sir4p, Yku70p and Yku80p PMID:22345352
- ZAP1: null, classical genetics, permissive temperature (24°C), dual phosphorylation (T202, Y204); possible involvement in regulation of basal activity PMID:18628907
- SAC7: null, classical genetics, phosphorylation of Slt2p (Mpk1p) at T190/Y192 is increased in the absence of stress PMID:10625705; null, classical genetics, elevated temperature (37°C), dually phosphorylated (activated) Slt2p is increased at 37 deg C, with some activation at 30 deg C PMID:12207708; null, classical genetics, one of a subset of systematic mutants with constitutive activation of a CWI-related reporter gene KD PMID:21810245
- EMP47 (Emp47p): null, classical genetics, one of a subset of systematic mutants with constitutive activation of a CWI-related reporter gene KD PMID:21810245
- NAT4: null, classical genetics, asymmetric dimethylation at residue R3 PMID:24068969
- ATG4: null, classical genetics, nitrogen starvation, increased accumulation of phosphatidylethanolamine-conjugated Atg8p (Atg8-PE), indicating elevated l PMID:40017376
- AIT1: null, classical genetics, More phosphorylated Rsp6p compared to wild-type under amino acid starvation PMID:36047762; null, classical genetics, synthetic medium lacking leucine, More phosphorylation of Sch9 compared to wild-type PMID:36047762
- HHF1: overexpression, classical genetics, increased gene dosage of Hhf1p results in a significant increase in the sumoylation of wt Cse4p, and PMID:38038247
- PMT1: null, classical genetics, one of a subset of systematic mutants with constitutive activation of a CWI-related reporter gene KD PMID:21810245
- ROM2: null, classical genetics, one of a subset of systematic mutants with constitutive activation of a CWI-related reporter gene KD PMID:21810245
- RGC1: null, classical genetics, one of a subset of systematic mutants with constitutive activation of a CWI-related reporter gene KD PMID:21810245
- VPS64: null, classical genetics, one of a subset of systematic mutants with constitutive activation of a CWI-related reporter gene KD PMID:21810245
- HDA3: null, classical genetics, histone H2B and H3 acetylation is increased PMID:11287668
- HHT1: null, classical genetics, increased levels of sumoylated Cse4p when the gene dosage of histone H3 is reduced and Cse4p is in t PMID:39970289
- YCR090C: null, classical genetics, one of a subset of systematic mutants with constitutive activation of a CWI-related reporter gene KD PMID:21810245
- LAS21: null, classical genetics, one of a subset of systematic mutants with constitutive activation of a CWI-related reporter gene KD PMID:21810245
- AVT4: null, classical genetics, permissive temperature (24°C), dual phosphorylation (T202, Y204); possible involvement in regulation of basal activity PMID:18628907
- SST2: null, classical genetics, alpha-factor, increased phosphorylation of Fus3p, Kss1p, and Slt2p in the presence of pheromone, and also Fus3p in PMID:16467474
- MSN2: overexpression, classical genetics, large increase in the levels of ubiquitin-protein conjugates PMID:31640922
- SNT1: null, classical genetics, increased histone acetylation in 5' transcribed regions PMID:19379692
- CWC23: null, classical genetics, elevated temperature (39°C), dual phosphorylation (T202, Y204) elevated at high temperature relative to wt where MAPK is activate PMID:18628907; null, classical genetics, permissive temperature (24°C), dual phosphorylation (T202, Y204); possible involvement in regulation of basal activity PMID:18628907
- MIH1: null, classical genetics PMID:21536748
- SRX1: null, classical genetics, increased glutathionylation of Yvc1p PMID:27708136
- RGT2: activation, classical genetics, 2% galactose, glucose-independent polyubiquitination is increased PMID:17586499
- SLX8: null, classical genetics, partial phosphorylation of Rad53p in unperturbed cells PMID:34871443
- CDA1: overexpression, classical genetics, increased deacetylation of chitin to chitosan (14%) when overexpressed in vegetative cells PMID:9133736
- MRK1: null, classical genetics, elevated temperature (37°C), level of dually phosphorylated (T190, Y192) Slt2p increased in response to heat stress PMID:12704202
- END3: null, classical genetics, phosphorylation markedly elevated PMID:17898076
- ULP2: null, classical genetics, mutant transiently accumulates high molecular weight SUMO conjugates; excess levels decline after ma PMID:30575729
- AKL1: overexpression, classical genetics, increased phosphorylation of Pan1p PMID:17178891
- FUS3: null, classical genetics, alpha-factor, increased basal and pheromone-induced phosphorylation of Kss1p PMID:16467474
- SMC5: conditional, classical genetics, elevated temperature (37°C) | alpha-factor block release, increased phosphorylation once cells have entered anaphase PMID:15793567
- MCD1: conditional, classical genetics, permissive temperature, increased hyperphosphorylation of Mpk1p, an indicator of cell wall integrity (CWI) signaling pathway PMID:33683362
- GTR1 (Rag GTPase GTR1): activation, classical genetics, elevated phosphorylation of TORC1 target Sch9p at residue T737, indicative of increased TORC1 activi PMID:23716719; activation, classical genetics, leucine starvation, increased phosphorylation of TORC1 target Sch9p at residue T737, indicative of decreased sensitivity PMID:23716719; null, classical genetics, large increase in the phosphorylation of Par32p relative to wt in the absence of rapamycin, indicati PMID:26510498
- PUP2: reduction of function, classical genetics, YPG, increased levels of K48-linked polyubiquitinated proteins in mutant cells grown in glycerol-containi PMID:40180294
- RPT6: conditional, classical genetics, permissive temperature (20°C), accumulation of ubiquitinated forms PMID:15536088; conditional, classical genetics, elevated temperature (37°C) | cycloheximide, cycloheximide-induced reduction in Tgl4p phosphorylation is slowed in the temperature sensitive muta PMID:35981421
- GLG2: null, classical genetics, one of a subset of systematic mutants with constitutive activation of a CWI-related reporter gene KD PMID:21810245
- PRE1 (proteasome core particle subunit beta 4): conditional, classical genetics, elevated temperature (37°C), 9-fold increase in the levels of high molecular weight ubiquitin-protein conjugates; increased to 18 PMID:8383129
- BEM2: null, classical genetics, phosphorylation of Slt2p (Mpk1p) at T190/Y192 is increased in the absence of stress PMID:10625705; null, classical genetics, dually phosphorylated (activated) Slt2p is increased at 30 deg C PMID:12207708; null, classical genetics, accumulate hyperphosphorylated Cdc24p PMID:17914457; 1 more
- BCY1: null, classical genetics, increased Tpk1p-mediated phosphorylation at S568 PMID:23471970
- PAP2: null, classical genetics, permissive temperature (24°C), dual phosphorylation (T202, Y204); possible involvement in regulation of basal activity PMID:18628907
- UBC7 (E2 ubiquitin-conjugating protein UBC7): null, classical genetics, N-glycosylation of CPY*ΔN28 increased relative to wt, implying enhanced signal peptide-independent t PMID:32513868; null, classical genetics, slight increase in the N-glycosylation of Pep4ΔN23 relative to wt, implying enhanced signal peptide- PMID:32513868
- ITC1: null, classical genetics, permissive temperature (24°C), dual phosphorylation (T202, Y204); possible involvement in regulation of basal activity PMID:18628907
- HDA1: null, classical genetics, histones H3 and H4 are hyperacetylated PMID:8962081; null, classical genetics, histone H2B and H3 are hyperacetylated PMID:11287668; null, classical genetics, hyperacetylation of histone H3 on K18, with a minor increase in hyperacetylation at K14 PMID:27741413; 1 more
- ESA1: overexpression, classical genetics, increased acetylation of Nup60p upon overexpression PMID:35735140
- STE4: overexpression, classical genetics, activation-related dual phosphorylation of Fus3p and Kss1p observed in the absence of mating pheromo PMID:20542006
- PTC6: null, classical genetics, Pda1p is hyperphosphorylated PMID:18180296
- LDB7: null, classical genetics, permissive temperature (24°C), dual phosphorylation (T202, Y204); possible involvement in regulation of basal activity PMID:18628907
- JHD2: reduction of function, classical genetics, increase in the global levels of lysine 4 trimethylated histone H3 (H3K4me3); smaller increase in jh PMID:36167807
- SSN3: null, classical genetics, one of a subset of systematic mutants with constitutive activation of a CWI-related reporter gene KD PMID:21810245
- SLM6: null, classical genetics, elevated temperature (39°C), dual phosphorylation (T202, Y204) elevated at high temperature relative to wt where MAPK is activate PMID:18628907; null, classical genetics, permissive temperature (24°C), dual phosphorylation (T202, Y204); possible involvement in regulation of basal activity PMID:18628907
- PHM8 (bifunctional nucleotidase/lysophosphatidic acid phosphatase): null, classical genetics, one of a subset of systematic mutants with constitutive activation of a CWI-related reporter gene KD PMID:21810245
- TOP1: null, classical genetics, metaphase | alpha-factor block release () | nocodazole (6μg/, somewhat elevated Smc3p acetylation in synchronized cells arrested in metaphase after nocodazole tre PMID:37166686
- PEX4: null, classical genetics, accumulation of ubiquitinated forms PMID:15536088
- PKC1: activation, classical genetics, large increase in the phosphorylation of Slt2p (Mpk1p) at T190/Y192 PMID:10625705; overexpression, classical genetics, increased phosphorylation of Rgd1p, using antibodies that recognize phospho-Ser/Thr in the consensus PMID:33508381; overexpression, classical genetics, increased phosphorylation of Slt2p (Mpk1p) in normal, unstressed conditions PMID:33508381
- HOS1: null, classical genetics, acetylation of Smc3p on K112 increased relative to wildtype PMID:20797861
- SNF1: overexpression, classical genetics PMID:19841091; null, classical genetics, constitutively ubiquitylated regardless of the presence of glucose PMID:22249293; null, classical genetics, low nitrogen (SLAD), increased phosphorylation of Arg82p at S97 (ratio of 2.7) relative to wt, during pseudohyphal growth PMID:29939992
- MOG1: null, classical genetics, one of a subset of systematic mutants with constitutive activation of a CWI-related reporter gene KD PMID:21810245
- MCK1: null, classical genetics, alpha-factor block release, increased accumulation Y19 phosphorylated Cdc28p PMID:22918234
- ORC1: conditional, classical genetics, semi-permissive temperature (33°C) | alpha-factor block rele, increased phosphorylation of Pds1p from 1-5 hours after G1 release, indicative of DNA damage checkpo PMID:16716188; conditional, classical genetics, semi-permissive temperature (33°C) | alpha-factor block rele, increased phosphorylation of Rad53p in late-S phase, indicative of checkpoint induction PMID:16716188
- GCN2: null, classical genetics, stationary, up-regulation of an N-terminally formylated (fMet) reporter during stationary phase is abolished PMID:30409808
- ZDS2: null, classical genetics, increased phosphorylation PMID:10662670
- RAD27: overexpression, classical genetics, increased levels of phosphorylated H2A, a physical mark of DSBs, indicating increased DSB formation  PMID:28704715
- ELG1: null, classical genetics PMID:23499004
- VID22: null, classical genetics, partial phosphorylation of Ddc2p in unperturbed cells PMID:34871443; null, classical genetics, partial phosphorylation of Rad53p in unperturbed cells PMID:34871443
- CDC48: conditional, classical genetics, elevated temperature (38.5°C) | alpha-factor block release, enhanced and sustained phosphorylation of Slt2p PMID:21526151; conditional, classical genetics, permissive temperature (25°C), accumulation of polyubiquitinated Cse4p in asynchronous cells and in cells arrested in G1, S and M p PMID:35234920; repressible, classical genetics, increased levels of polyubiquitinated Cse4p in asynchronous log phase cells, and in cells arrested i PMID:35234920
- PNG1: null, classical genetics, glycosylated forms of Asi3p, Eps1p, Mmm1p and Sng1p accumulate PMID:27433019
- ISR1: overexpression, classical genetics, low level overexpression (OE) results in a 12.9 fold up-regulation of Gfa1p doubly phosphorylated on PMID:32579556
- LCD1: null, classical genetics, pronounced increase in the quantity of sumoylated Rad52p, even in the absence of DNA damage; experim PMID:23122649; null, classical genetics, pronounced increase in the quantity of sumoylated Rfa1p, even in the absence of DNA damage; experime PMID:23122649; null, classical genetics, pronounced increase in the quantity of sumoylated Rfa2p, even in the absence of DNA damage; experime PMID:23122649
- BLM10: null, classical genetics, one of a subset of systematic mutants with constitutive activation of a CWI-related reporter gene KD PMID:21810245
- RPH1: null, classical genetics, increased trimethylation of H3K36 in actively transcribed regions of FMP27 PMID:21684259; null, classical genetics, stationary, sustained K36 trimethylation of histone H3 (H3K36me3) in chronologically aging cells PMID:37796660
- PHO23: null, classical genetics, small, reproducible increase in histone acetylation at SNR13 promoter PMID:21709022
- UBC4: overexpression, classical genetics, levels of ubiquitinated proteins increased PMID:18466927
- STE12: unspecified, classical genetics, increased fMAPK activity based on hyperphosphorylation of Fus3p, in the absence of mating-specific g PMID:38560781; unspecified, classical genetics, increased fMAPK activity based on hyperphosphorylation of Kss1p, in the absence of mating-specific g PMID:38560781
- TPK2: overexpression, classical genetics, increased phosphorylation of Dhh1p on threonine residue(s); significantly diminished in the phospho- PMID:35835957
- RRI1: null, classical genetics, increased cullin neddylation (rubylation) PMID:12186635; null, classical genetics, increased cullin neddylation (rubylation) PMID:12446563; null, homozygous diploid, increased neddylation (rubylation) PMID:19942853
- ARP5: null, classical genetics, permissive temperature (24°C), dual phosphorylation (T202, Y204); possible involvement in regulation of basal activity PMID:18628907
- TRX1 (thioredoxin TRX1): null, classical genetics, increased glutathionylation of Yvc1p PMID:27708136
- DMA2: null, classical genetics, one of a subset of systematic mutants with constitutive activation of a CWI-related reporter gene KD PMID:21810245
- NNT1: overexpression, classical genetics, increased N-terminal methylation of glycine (position 2) and lysine (position 3); includes trimethyl PMID:26545399
- GAS1: null, classical genetics, increased basal phosphorylation of Slt2p, and Kss1p in the absence of pheromone PMID:16467474; null, classical genetics, one of a subset of systematic mutants with constitutive activation of a CWI-related reporter gene KD PMID:21810245
- HOC1: null, classical genetics, one of a subset of systematic mutants with constitutive activation of a CWI-related reporter gene KD PMID:21810245
- HOS2: null, classical genetics, increased histone acetylation in 5' transcribed regions PMID:19379692
- UBC9: activation, classical genetics, 17% increase in sumoylation of Cdc3p, and increased autosumoylation of Ubc9p PMID:21518767; activation, classical genetics, 30% increase in sumoylation of Cdc3p PMID:21518767
- BNI1: null, classical genetics, increase in the levels of activated, phosphorylated Slt2p PMID:23924898
- BUD16: null, classical genetics, increased phosphoryation resulting in hyperactivation PMID:17696614
- CSN9: null, classical genetics, increased cullin neddylation (rubylation) PMID:12186635; null, classical genetics, increased cullin neddylation (rubylation) PMID:12446563
- SMT3: overexpression, classical genetics, increased sumoylation PMID:19139279
- MIY2: null, classical genetics, pheromone, Increased accumulation of poly-ubiquinated Gpa1p PMID:39798877
- BRE1: null, classical genetics, increased acetylation of histones H3 and H4 in 5' regions of genes PMID:19379692; null, classical genetics, stationary, sustained abundant K36 trimethylation of histone H3 (H3K36me3) relative to wt in chronologically agi PMID:37796660
- FES1: null, classical genetics, one of a subset of systematic mutants with constitutive activation of a CWI-related reporter gene KD PMID:21810245
- BIG1: repressible, classical genetics, nitrogen starvation, partial phosphorylation of Atg13p relative to the control after 30 minutes of starvation; similar re PMID:39259764; repressible, classical genetics, nutrient rich, hyperphosphorylation of Sch9p relative to the control in nutrient-rich conditions PMID:39259764
- CHS1: null, classical genetics, one of a subset of systematic mutants with constitutive activation of a CWI-related reporter gene KD PMID:21810245
- TRX2: null, classical genetics, increased glutathionylation of Yvc1p PMID:27708136
- HST1: null, classical genetics, increased histone acetylation in 5' transcribed regions PMID:19379692
- TPS2: null, classical genetics, glucose-containing nitrogen starvation media, nitrogen starvation-induced phosphorylation of Rim15p on S1061 and T1074 is increased PMID:32240040
- AIM44: null, classical genetics, one of a subset of systematic mutants with constitutive activation of a CWI-related reporter gene KD PMID:21810245
- CSI1: null, classical genetics, increased cullin neddylation (rubylation) PMID:12186635; null, classical genetics, increased cullin neddylation (rubylation) PMID:12446563
- TUP1: null, classical genetics, histone H3/H2B-specific hyperacetylation next to the TUP1 binding site at the stress-responsive ENA1 PMID:11172717; null, homozygous diploid, hyperphosphorylation of Hog1p in the flocculating null mutant; reduced by treatment with 30 - 50 μM  PMID:38648231
- SPA2: null, classical genetics, increase in the level of hyperphosphorylated Swi6p; 2-fold PMID:9632790
- PDE2: null, classical genetics, increased phosphorylation of Sir2p on S473 PMID:26329457; null, classical genetics, significant increase in glucose-mediated histone H3 lysine 4 trimethylation (H3K4me3) relative to wt PMID:36167807; null, classical genetics, significant increase in histone H3 lysine 14 acetylation (H3K14ac) relative to wt PMID:36167807
- ARV1: null, classical genetics, one of a subset of systematic mutants with constitutive activation of a CWI-related reporter gene KD PMID:21810245
- CUE1: null, classical genetics, N-glycosylation of CPY*ΔN28 increased relative to wt, implying enhanced signal peptide-independent t PMID:32513868; null, classical genetics, slight increase in the N-glycosylation of Pep4ΔN23 relative to wt, implying enhanced signal peptide- PMID:32513868
- MXR1: null, classical genetics, increased protein carbonylation PMID:17077964
- MLH1: null, classical genetics, increased acetylation of histone H3 on K14 (H3K14), K16 (H4K16) and K56 (H3K56) at both silent matin PMID:32469861
- PRE2: reduction of function, classical genetics, 3-fold increase in the levels of high molecular weight ubiquitin-protein conjugates; increased to 18 PMID:8383129
- GAT2: null, classical genetics, one of a subset of systematic mutants with constitutive activation of a CWI-related reporter gene KD PMID:21810245
- ZDS1: null, classical genetics, increased phosphorylation of Bcy1p PMID:12704202; null, classical genetics, level of dually phosphorylated (T190, Y192) Slt2p is increased PMID:12704202
- YGL024W: null, classical genetics, alpha-factor, increased basal and pheromone-induced phosphorylation of Hog1p PMID:16467474
- DCN1: overexpression, classical genetics, increased neddylation (rubylation) PMID:15988528
- SSN8: null, classical genetics, one of a subset of systematic mutants with constitutive activation of a CWI-related reporter gene KD PMID:21810245
- NPR2: null, classical genetics, elevated phosphorylation of TORC1 target Sch9p at residue T737, indicative of increased TORC1 activi PMID:23716719; null, classical genetics, leucine starvation, increased phosphorylation of TORC1 target Sch9p at residue T737, indicative of decreased sensitivity PMID:23716719; null, classical genetics, nitrogen starvation, decrease in the starvation-induced dephosphorylation of Atg13p; similar effect without starvation PMID:25046117
- PEX6 (AAA family ATPase peroxin 6): null, classical genetics, accumulation of ubiquitinated forms PMID:15536088
- HOS4: null, classical genetics, increased histone acetylation in 5' transcribed regions PMID:19379692
- HHT2: null, classical genetics, increased levels of sumoylated Cse4p when the gene dosage of histone H3 is reduced and Cse4p is in t PMID:39970289
- INO4: null, classical genetics, cycloheximide chase, accumulation of a modified, higher molecular-weight species of Sbh1p, consistent with phospholipid-r PMID:39071171
- SSP120: null, classical genetics, one of a subset of systematic mutants with constitutive activation of a CWI-related reporter gene KD PMID:21810245
- YPS7: null, classical genetics, one of a subset of systematic mutants with constitutive activation of a CWI-related reporter gene KD PMID:21810245
- UBA2: unspecified, classical genetics, reduced levels of SUMO conjugation PMID:30575729
- SET2 (histone methyltransferase SET2): null, classical genetics, increased acetylation of histones H3 and H4 in 3' transcribed regions of YEF3 and PMA1 PMID:19379692
- RRT16: null, classical genetics, one of a subset of systematic mutants with constitutive activation of a CWI-related reporter gene KD PMID:21810245
- SMC3: conditional, classical genetics, permissive temperature, increased hyperphosphorylation of Mpk1p, an indicator of cell wall integrity (CWI) signaling pathway PMID:33683362
- WSC2: null, classical genetics, fluconazole (100μM), accumulation of some hyperphosphorylated Slt2p in fluconazole treated cells, indicative of weak (<2- PMID:32641451
- CDC5: overexpression, classical genetics, increased hyperphosphorylation of the POLO-box interacting domain PMID:16763112
- DEP1: null, classical genetics, increased acetylation observed at INO1 PDR5 and DYN1 promoters PMID:16286008
- UBP3: null, classical genetics PMID:23645675
- CDC34: overexpression, classical genetics PMID:17904100; overexpression, classical genetics, levels of ubiquitinated proteins increased PMID:18466927
- SRS2: overexpression, classical genetics, alpha-factor block release, increased phosphorylation coincident with time of S-phase progression defect PMID:21459050; overexpression, classical genetics, alpha-factor block release, more extensive phosphorylation compared to overexpression of wildtype SRS2 coincident with S-phase p PMID:21459050
- HHF2: overexpression, classical genetics, increased gene dosage of Hhf2p results in a significant increase in the sumoylation of wt Cse4p, and PMID:38038247
- SHP1: null, classical genetics, nitrogen starvation, reduction in the dephosphorylation of Rps6a/bp phosphorylated at serine 232 and 233 in cells that ha PMID:38605723
- MSP1: null, classical genetics, one of a subset of systematic mutants with constitutive activation of a CWI-related reporter gene KD PMID:21810245
- SMC1: conditional, classical genetics, permissive temperature, increased hyperphosphorylation of Mpk1p, an indicator of cell wall integrity (CWI) signaling pathway PMID:33683362
- HRT3: null, classical genetics, increased ubiquitination of Grs1p PMID:31789040; overexpression, classical genetics, increased ubiquitination of Dld3p; see table S2 for 77 additional putative substrates PMID:31789040; overexpression, classical genetics, increased ubiquitination of Grs1p; see table S2 for 77 additional putative substrates PMID:31789040; 1 more
- DAL5: null, classical genetics, one of a subset of systematic mutants with constitutive activation of a CWI-related reporter gene KD PMID:21810245
- SAP155: null, classical genetics, Npr1p is hyperphosphorylated in the null mutant PMID:11741537
- RPT4: conditional, classical genetics, increased accumulation of polyubiquitinated proteins PMID:19446322
- CCR4: null, classical genetics, increased dimethylation of histone H3 residue K42 PMID:21685365
- PCI8: null, classical genetics, increased cullin neddylation (rubylation) PMID:12186635; null, classical genetics, increased cullin neddylation (rubylation) PMID:12446563
- CHC1: null, classical genetics, extremely high levels of active phosphorylated Slt2p under basal conditions PMID:38949052
- ROX1: null, classical genetics, one of a subset of systematic mutants with constitutive activation of a CWI-related reporter gene KD PMID:21810245
- SCD5: conditional, classical genetics, elevated temperature (37°C), phosphorylation significantly increased PMID:17898076
- RGA1: null, classical genetics, increased Kss1p phosphorylation PMID:12016210; reduction of function, classical genetics, increased fMAPK activity based on hyperphosphorylation of Fus3p, in the absence of mating-specific g PMID:38560781; reduction of function, classical genetics, increased fMAPK activity based on hyperphosphorylation of Kss1p, in the absence of mating-specific g PMID:38560781
- TOP2: overexpression, classical genetics, increased phosphorylation-dependent Rad53 activation in a strain expressing endogenous TOP2 PMID:42679034
- MKK2: null, classical genetics, elevated temperature (37°C), slight increase in the heat shock-induced phosphorylation of Slt2p (Mpk1p) at T190/Y192 PMID:10625705
- SEC72: null, classical genetics, one of a subset of systematic mutants with constitutive activation of a CWI-related reporter gene KD PMID:21810245
- OPI9: null, classical genetics, one of a subset of systematic mutants with constitutive activation of a CWI-related reporter gene KD PMID:21810245
- ROT2: null, classical genetics, elevated temperature (39°C), dual phosphorylation (T202, Y204) elevated at high temperature relative to wt where MAPK is activate PMID:18628907; null, classical genetics, permissive temperature (24°C), dual phosphorylation (T202, Y204); possible involvement in regulation of basal activity PMID:18628907

Phenotype: protein/peptide modification: increased
The covalent modification of a specified protein.
Child terms with annotated genes: protein/peptide modification: increased (sirolimus) (10); protein/peptide modification: increased (NVP-BHS345) (2); protein/peptide modification: increased (4-nitroquinoline N-oxide) (1); protein/peptide modification: increased (hydrogen peroxide) (4); protein/peptide modification: increased (menadione) (1); protein/peptide modification: increased (methyl methanesulfonate) (8); protein/peptide modification: increased (sodium chloride) (2); protein/peptide modification: increased (nocodazole) (2); protein/peptide modification: increased (phleomycin D1) (2); protein/peptide modification: increased (tert-butyl hydroperoxide) (1); protein/peptide modification: increased (vanillin) (1); protein/peptide modification: increased (hydroxyurea) (2); protein/peptide modification: increased (phleomycin) (2); protein/peptide modification: increased (1,10-phenanthroline) (2); protein/peptide modification: increased (aluminium trichloride) (1); protein/peptide modification: increased (Calcofluor White) (2); protein/peptide modification: increased (caspofungin) (1); protein/peptide modification: increased (N-benzyloxycarbonyl-L-leucyl-L-leucyl-L-leucinal) (1); protein/peptide modification: increased (D-glucitol) (1); protein/peptide modification: increased (caffeine) (1); protein/peptide modification: increased (amphotericin B) (1)
